# wound healing, spreading of cells

Organism: Homo sapiens
Source: Harmonizome dataset GO Biological Process Annotations
Set type: biological process
Association: gene-biological process associations from curated gene annotations
Measurement: association by literature curation

The migration of a cell along or through a wound gap that contributes to the reestablishment of a continuous surface. (Gene Ontology, GO_0044319)

Genes (18):
- ACVRL1 (activin A receptor like type 1)
- ADAM17 (ADAM metallopeptidase domain 17)
- AJUBA (ajuba LIM protein)
- ARHGAP24 (Rho GTPase activating protein 24)
- CCN1 (cellular communication network factor 1)
- COL5A1 (collagen type V alpha 1 chain)
- DDR1 (discoidin domain receptor tyrosine kinase 1)
- HBEGF (heparin binding EGF like growth factor)
- ITGA5 (integrin subunit alpha 5)
- LCP1 (lymphocyte cytosolic protein 1)
- MMP12 (matrix metallopeptidase 12)
- MSX2 (msh homeobox 2)
- PARD3 (par-3 family cell polarity regulator)
- PDCD10 (programmed cell death 10)
- PLET1 (placenta expressed transcript 1)
- RHOA (ras homolog family member A)
- RHOC (ras homolog family member C)
- TOR1A (torsin family 1 member A)

Link: http://amigo.geneontology.org/amigo/term/GO:0044319
